# CD34+ pre-B cell, Bone marrow

Organism: Homo sapiens
Source: CellMarker 2.0
Tissue: Bone marrow
Condition: normal

Marker genes (4):
- CD79B (CD79b molecule): experiment (PMID 35260165)
- IGLL1 (immunoglobulin lambda like polypeptide 1): experiment (PMID 35260165)
- STMN1 (stathmin 1): experiment (PMID 35260165)
- VPREB1 (V-set pre-B cell surrogate light chain 1): experiment (PMID 35260165)

Papers: Hematopoietic differentiation is characterized by a transient peak of entropy at a single-cell level. BMC biology 2022 (PMID 35260165)
